# resistance to chemicals: decreased (tioconazole)

Organism: Nakaseomyces glabratus CBS 138
Source: Candida Genome Database phenotype annotations

Genes whose perturbation gives this phenotype (5):
- AQR1 (Aqr1p): null, haploid, classical genetics PMID:23805133
- EPA3 (EPA3): null, haploid, classical genetics PMID:30348666
- GAS1: null, haploid, classical genetics PMID:26512119
- TPO1_1: null, haploid, classical genetics PMID:26512119
- TPO1_2 (MFS transporter): null, haploid, classical genetics PMID:26512119

Parent terms: is a resistance to chemicals: decreased
